# PRR3

Organism: Homo sapiens
Source: miEAA, NPInter precursor

microRNAs (3):
hsa-mir-29c, hsa-mir-206, hsa-mir-6838
